aspartate aminotransferases
Homo sapiens, Harmonizome dataset GAD Gene-Disease Associations

disease cluster belonging to disease group metabolic (Genetic Association Database)

Set type: disease
Association: gene-disease associations curated from genetic association studies
Measurement: genetic association by data aggregation from genome-wide association and other genetic association studies

Genes (9):
COLGALT1 GBE1 HECTD4 HPSE2 KHDRBS2 LDAH MRC1 PNPLA3 TENM2
